Organism: Aspergillus nidulans FGSC A4
Source: Gene Ontology annotations
Aspect: biological process
Evidence codes: IBA biological aspect of ancestor

Genes annotated directly (1):
- ANIA_04797 (telomere repeat binding factor family protein): involved in, IBA

GO term: negative regulation of telomeric D-loop disassembly
Any process that stops, prevents or reduces the frequency, rate or extent of telomeric D-loop disassembly.
Identifier: GO:1905839
Synonyms: down regulation of telomeric D-loop disassembly; down-regulation of telomeric D-loop disassembly; downregulation of telomeric D-loop disassembly
Parent terms: is a negative regulation of telomeric loop disassembly; is a regulation of telomeric D-loop disassembly
Regulates: negatively regulates telomeric D-loop disassembly
